Pathway: E-cadherin signaling pathway
Species: Rattus norvegicus
Database: Rat Genome Database Pathway Ontology annotations
Description: E-cadherin or the epithelial cadherin encoded by the Cdh1 gene, is a member of the classical cadherin family and among the best studied cadherin pathway. Deregulation of the pathway has been associated with several forms of cancer.
Identifier: PW:0000992
Parent terms: is a classical cadherin signaling pathway
Evidence codes: ISO sequence orthology

Genes annotated directly: ISO from PID (75):
Abi1, Actn1, Ajuba, Akt1, Akt2, Ap1m1, Aqp3, Aqp5, Arf6, Camsap3, Casr, Ccnd1, Cdc42, Cdh1, Crk, Csnk2a1, Csnk2a2, Csnk2b, Ctnna1, Ctnnb1, Ctnnd1, Cttn, Cyfip2, Diaph1, Dlg1,
Efna1, Egf, Egfr, Enah, Epha2, Exoc3, Exoc4, Fmn1, Fyn, Git1, Hgf, Igf1, Igf1r, Iqgap1, Itgae, Itgb7, Jup, Kifc3, Klhl20, Lima1, Lpp, Met, Mgat3, Myl2, Myo6,
Nck1, Nckap1, Nectin2, Nme1, Pik3ca, Pik3r1, Pip5k1a, Pip5k1c, Plcg1, Plekha7, Rac1, Rap1a, Rap1b, Rapgef1, Rhoa, Rock1, Src, Stx4, Tiam1, Tjp1, Vasp, Vav2, Vcl, Wasf2, Zyx
